Organism: Homo sapiens
Source: miEAA, miRTarBase mature

microRNAs (4):
hsa-miR-192-5p hsa-miR-215-5p hsa-miR-26b-5p hsa-miR-373-3p

microRNA set: TEX30
